Organism: Homo sapiens
Source: SMPDB, Enrichment Map gene sets

Genes (2):
ITGA2B, ITGB3

Pathway: Abciximab Action Pathway
Identifier: SMP0000265
